Transcription factor: HOXA7 (homeobox A7)
Species: Homo sapiens
Database: ChEA3 tissue library, muscle
Content: genes co-expressed with the factor in samples of this tissue

Co-expressed genes (300):
AK1 HOXA10 RITA1 CCM2L PCBP1 PABPC4 HOXA4 NSFL1C VPS52 FAM53C GPS2 C15orf61 MAFA SNX20 MRLN SLC37A4 STAC3 PINK1 WFIKKN2 LBX1 YPEL3 GCSHP5 NDRG2 AAMDC DCUN1D2
C1QTNF9 SLC38A3 GOLGA7B NINJ2 COQ9 ZBED1 CTDNEP1 ADSL RCC1L AKTIP C10orf143 STUB1 EMC9 DEXI MRPL46 INCA1 HOXC10 RAB40B HOXA9 ARIH2 KDM8 PSMF1 THTPA RNF166 ZC3HC1
RP11-451G4.2 ACYP2 CAPN3 TUBA4A PSMD7 FTCDNL1 ATP13A5 IDI2 ACOT6 EOLA1 ACSM5 CACNG1 AARSD1 SMDT1 ENSA MTLN POLDIP2 TSSK1A VXN WDTC1 OPLAH TBC1D14 RP11-486O13.5 NANOS1 PGAM2
PRR34 TMEM143 CACNG6 TBX1 ARX PRKRA RP11-291L22.9 FXYD1 COX6A2 CHTOP SLC24A3 GAMT FBP2 SCN1B COQ10A ZNRF1 DMTN OAZ2 CHMP6 SYNGR2 ZNF784 KRT8P12 GCSH FAM50B HOXC9
ASB12 TTC4 DHRS4 SH2B2 GPR146 AC093063.2 SGCA GCSHP3 LRRC20 GSTM4 RAB1B HOXA6 D2HGDH LDHD MRPS9 CPO ANKRD40 NEURL4 MACROD1 ARL6IP4 FOXO4 GRIP2 RTN2 PTGDR2 SYPL2
IMPA2 DHPS FAM220A NARS2 ESRRA RP11-574E24.3 ECH1 MAMSTR PGP ACADS TADA2B DBNDD2 TSPAN7 NOTUM CRAT HOXA3 MRPS2 ST3GAL3 RP11-702H23.2 TCF15 CNKSR1 UBAC1 TRIM7 PROB1 PHYH
HADH PPM1J MAOB FITM1 VWA7 TMEM52 MCMDC2 C19orf47 HOXD3 AVPR2 OR7E47P GPIHBP1 CYP4F35P RSAD1 TMEM11 COX4I2 ARHGEF15 PLA2G4F COBL CHRNA10 DYNLL2 RP11-231P20.5 PPP1R1A PHKG1 RP11-51F16.9
S100A1 DUSP26 TMOD4 CCDC28B PLPP7 SHISA4 QDPR CLYBL LMO1 DNASE1L1 PEX5 ZDHHC4 GOT2 MRPS24 MAN2A2 MFNG FBXO31 DUSP28 ENDOG ASB10 CBX7 NKAIN1 ADSS1 LRRC14B DNAJB6
RASA4B UBE2QL1 SULT1A4 C11orf71 DUSP29 SIRT3 KLHL38 ACHE TIRAP STBD1 DGAT1 FHOD1 RPP25L TUBA8 SLC25A11 SRPK3 DVL1 ASCL5 SIGLEC17P LINGO4 PGPEP1L TMEM38A GPT TBCE OR8T1P
MAF1 FASTK AGAP5 FHL3 LRRC38 PRSS56 CDNF WDR62 USF2 EEF1D HIF1AN DUSP13B FAM78B CAMTA2 MRPL38 ZNF32 IPO13 ORAI1 EXOC3 SAMM50 CBFA2T3 EN1 KCNJ12 TRIM50 MAP2K7
ST6GALNAC2 KCNA7 HJV CARNS1 DYRK1B MAP6D1 MYOZ3 SEMA6C CACNB1 NDUFV2P1 TMEM265 PDK2 MYADML2 TM6SF1 NEURL1 NATD1 ZNF839 NCBP2L UBE2D4 ADHFE1 MDH2 STK25 SSPN AIMP2 SCN4B
TECR PCBP4 FOXK2 SIRT2 C22orf39 SDHC RP11-64B16.2 ZNF853 NLRX1 USP10 DES ARAF NMNAT3 ANK1 TEF ANKRD23 VIPR2 UPK3A TMEM201 UCKL1 CA4 TMEM233 PAIP2 ACADVL C6orf136
